Organism: Homo sapiens
Source: Enrichr library PFOCR Pathways 2023
Set type: genes read from a pathway figure of a published paper
Resource: https://pfocr.wikipathways.org/

Genes (12):
ATF2, CD14, DAO, DAXX, ECSIT, FAS, JUN, MAX, MPI, NGF, SPR, SRF

Gene set: PMC3819741 F2
Study: PMC3819741
